Phenotype: prothoracic metatarsus
Species: Drosophila melanogaster
Database: FlyBase phenotype annotations (phenotypic class, or the anatomical structure affected)
Description: First tarsal segment of the prothoracic leg. Proximally, it articulates with the tibia and distally with the second tarsal segment. Its surface is covered with eight longitudinal rows of bristles and with transverse rows of bristles (TR) in the anterior compartment, between proximo-distal rows 7 and 8. There is sexual dimorphism in the number of TRs (transverse row bristles, TR). In males, 2 TRs are replaced by the sex comb and one central bristle.
Identifier: FBbt:00004670
Synonyms: prothoracic basitarsus; prothoracic tarsal segment 1; T1 tarsal segment 1; T1 Ts1
Parent terms: is a metatarsus; is a prothoracic tarsal segment
Child terms with annotated genes: metatarsus of male prothoracic leg (81)

Genes whose perturbation gives this phenotype (2):
- dac (dachshund): dac<1> PMID:7821215; dac<3> PMID:7821215
- Dll (Distal-less): Dll<11> PMID:15733306

Further genes annotated to more specific terms (79):
- 5-SZ-3716
- Antp (Antennapedia)
- Asx (Additional sex combs)
- bab1 (bric a brac 1)
- Cdk8 (Cyclin-dependent kinase 8)
- cg (combgap)
- coro (Coronin)
- corto (corto)
- cos (costa)
- crm (cramped)
- CycC (Cyclin C)
- Delta (delta)
- Dipr (Distal into proximal)
- dpp (decapentaplegic)
- Dsp1 (Dorsal switch protein 1)
- dsx (doublesex)
- E(z) (Enhancer of zeste)
- eff (effete)
- en (engrailed)
- esc (extra sexcombs)
- fd96Ca (forkhead domain 96Ca)
- gpp (grappa)
- Gug (Grunge)
- Hcf (Host cell factor)
- HDAC1 (Histone deacetylase 1)
- her (hermaphrodite)
- hfp (half pint)
- His3
- ix (intersex)
- KG01932
- kis (kismet)
- klu (klumpfuss)
- kto (kohtalo)
- l(2)28Aa (lethal (2) 28Aa)
- lolal (lola like)
- M(3)80 (Minute (3) 80)
- mor (moira)
- mxc (multi sex combs)
- noi (noisette)
- ovo (ovo)
- pb (proboscipedia)
- Pc (Polycomb)
- Pcl (Polycomblike)
- PCNA (Proliferating cell nuclear antigen)
- pfy (puffy)
- ph-d (polyhomeotic distal)
- ph-p (polyhomeotic proximal)
- Pka-C1 (Protein kinase, cAMP-dependent, catalytic subunit 1)
- por (porcupine)
- prt (portabella)
- Psc (Posterior sex combs)
- ptc (patched)
- put (punt)
- pygo (pygopus)
- qm (quemao)
- RasGAP1 (Ras GTPase activating protein 1)
- rn (rotund)
- RpL15 (Ribosomal protein L15)
- scd (sex combs distal)
- Sce (Sex combs extra)
- Scm (Sex comb on midleg)
- Scr (Sex combs reduced)
- skd (skuld)
- Sp1 (Sp1)
- ss (spineless)
- Su(var)3-7 (Suppressor of variegation 3-7)
- sx (sexcombless)
- Sxl (Sex lethal)
- thic (thickened aristae)
- tkv (thickveins)
- tra (transformer)
- tra2 (transformer 2)
- Trl (Trithorax-like)
- trx (trithorax)
- U2af38 (U2 small nuclear riboprotein auxiliary factor 38)
- vtd (verthandi)
- wapl (wings apart-like)
- wg (wingless)
- y (yellow)
